Structure: urine
Species: Mus musculus
Database: Alliance of Genome Resources curated wild-type expression
Identifier: EMAPA:36554
Parent terms: is a body fluid or substance
Aspect: anatomical structure

Genes expressed here (1):
- Ahsg (alpha-2-HS-glycoprotein): (TS27, western) PMID:25888842
